Set: Neuropathy sensory spastic paraplegia
Species: Homo sapiens
Database: Enrichr library Rare Diseases GeneRIF Gene Lists
Set type: genes associated with a disease
Resource: https://www.ncbi.nlm.nih.gov/gene/about-generif

Genes (21):
NFU1 TECPR2 DDHD1 CYP2U1 KLC2 SPAST REEP2 KIF1A DCTN1 VCP KIF5A REEP1 SPG11 ATL1 MFN2 SPTLC2 DNM2 BSCL2 CCT5 BICD2 ATL3
